Therapeutic Target Database, successful target

Drugs by highest clinical status
Approved: L-Proline (binder)
Investigative: 1,4-Dithiothreitol (inhibitor)

Function: PPIase that catalyzes the cis-trans isomerization of proline imidic peptide bonds in oligopeptides and may therefore assist protein folding.
EC number: EC 5.2.1.8
Class: Cis-trans-isomerase
Synonyms: SCYLP; S-cyclophilin; Peptidyl-prolyl cis-trans isomerase B; PPIase B; Cyclophilin B; CYPB; CYP-S1
Gene: PPIB
Target: Rotamase B (PPIB)
